GO term: positive regulation of T cell migration
Species: Bos taurus
Database: Gene Ontology annotations
Description: Any process that activates or increases the frequency, rate or extent of T cell migration.
Identifier: GO:2000406
Synonyms: positive regulation of T lymphocyte migration; positive regulation of T-cell migration; positive regulation of T-lymphocyte migration
Parent terms: is a positive regulation of lymphocyte migration; is a regulation of T cell migration
Regulates: positively regulates T cell migration
Child terms with annotated genes: positive regulation of T cell chemotaxis (7); positive regulation of T cell extravasation (1)
Aspect: biological process
Evidence codes: IBA biological aspect of ancestor; IEA electronic annotation; ISS sequence or structural similarity

Genes annotated directly (7):
- ABL1 (ABL proto-oncogene 1, non-receptor tyrosine kinase): involved in, IEA
- AIF1 (allograft inflammatory factor 1): involved in, ISS
- ASCL2 (achaete-scute family bHLH transcription factor 2): involved in, IEA
- DOCK8 (dedicator of cytokinesis 8): involved in, IBA; IEA
- P4HB (prolyl 4-hydroxylase subunit beta): involved in, IEA
- PYCARD (PYD and CARD domain containing): involved in, IEA; ISS
- RHOA (ras homolog family member A): involved in, ISS; IEA

Further genes annotated to more specific terms (8):
ADAM17, CCL5, ADAM10, OXSR1, FADD, WNT5A, A0AAA9TJD5, WNK1
